Organism: Homo sapiens
Source: miEAA, miRTarBase mature

microRNAs (7):
hsa-miR-130b-5p, hsa-miR-3191-5p, hsa-miR-4753-3p, hsa-miR-4768-5p, hsa-miR-6771-3p, hsa-miR-6809-3p, hsa-miR-6833-3p

microRNA set: ABCG5
